Organism: Mus musculus
Source: PANTHER Pathway, Enrichment Map gene sets
Note: members projected from human orthologs

Genes (10):
Dpys, Aldh6a1, Dpysl3, Dpyd, Nt5e, Dpysl5, Cda, Abat, Upb1, Dpysl2

Pathway: Pyrimidine Metabolism
Identifier: P02771
